tenascin complex (GO:0090733)
Mus musculus, miEAA, GO Annotations indirect mature

microRNAs (2):
- mmu-miR-425-5p
- mmu-miR-758-3p
